BAZ2A (bromodomain adjacent to zinc finger domain 2A)
Homo sapiens, ChEA3 tissue library, muscle

Content: genes co-expressed with the factor in samples of this tissue

Co-expressed genes (299):
SETD5, SRRM2, MAML1, PRRC2B, RNF44, ZMYM3, ARID1A, BCL9, ASXL1, PI4KAP2, ZFP36L1, EP400, GSE1, ATXN2L, EP300, BCORL1, AFDN, NCOA6, ZMIZ1, PRRC2A, SNRNP200, FOXP4, PHF21A, VANGL2, PBX2,
ARID3B, POGZ, ZNF318, HIC2, SALL2, SIN3A, GTPBP1, SYNGAP1, LARP1, INTS3, NISCH, PLAGL2, NINL, ZNF467, KMT2B, YLPM1, GGA2, PHF21B, ADGRL1, POM121, ACVR1B, LINGO1, SRRM1, ADNP, TRRAP,
SCAF4, MAML3, HNRNPUL1, KHNYN, NUP214, SAMD4B, PTPRD, DCAF7, GABBR1, PRRC2C, LENG8, NLGN3, ACIN1, NOL4L, POM121C, ZKSCAN8, IGF2BP1, NELFA, PHF12, RRP7BP, MTA1, STX16, PRPF8, SF1, CBL,
KDM6B, TGIF2, SRSF4, BMP2, CASC3, WSB1, FUT5, RALYL, ZNF609, DCST2, RAI1, ABCD4, MEX3A, PHF8, HID1, SMG7, ATP1A1, EPB41L3, SMARCC1, PHC1, RPS6KA1, PPP1R13B, HCFC1, SAP130, ABI2,
TCERG1, PLCG1, BAHCC1, FOXH1, SIN3B, EMC10, SREBF2, HNRNPD, PI4KA, SRCAP, CABIN1, PDK1, GNAS, TTLL4, TDRP, MED12, PTH1R, PROSER1, MACROH2A1, CPSF1, TARDBPP2, KHSRP, KDM4B, RBM5, KDM5C,
DVL3, SETD1B, CPSF6, ELFN1, SALL1, OVGP1, CTTNBP2, AP2A2, WDR86, SOX12, PI4KAP1, BRD4, RBPMS, RALGDS, PNN, DENND1C, CBX2, TMEM92, TTC28, FGFR3, GOLGA2P7, SEC16A, MRTFA, USH1G, GATAD2B,
DOT1L, SUGP2, TSPAN18, LPCAT4, CNOT3, GATA5, KNDC1, RCOR2, PITPNB, SAFB, PRMT2IP, DSG2, CPSF7, HNRNPA3, KHDRBS1, ATP1B2, LUC7L3, TRIM71, SSBP3, SMARCA4, DDX42, KIF26A, FNBP4, PPP1R13L, NAV2,
KDM2B, CDC42BPG, EPB41L1, RADIL, F11R, SPEN, TAFA4, PNMA3, LPAR2, PAK4, ATG16L2, BCOR, ILF3, CMTM4, WDR6, ZNF384, DNAJC6, SMARCD1, CRAMP1, WAC, ARID3A, WASF2, BIK, COL22A1, ARHGAP42,
CLDN19, SF3A2, ZBTB12, IGF1R, STK35, ELAVL1, RBFOX2, CAMSAP3, USP42, LEF1, KDM5B, DNMT3B, USP36, TRIM24, ATN1, FOXA3, LRFN1, CLSTN3, POLR2A, ZMIZ2, PNISR, QPRT, NPFFR2, IST1, DDX17,
PLEKHG2, SALL4, DAB1, SRSF11, UNK, FGD1, TRMU, DSC2, SSPOP, SNRNP70, INTS6L, CHKA, TNRC18, JPH3, ARHGAP31, SGPP2, STRCP1, SINHCAF, EFNB3, MAPKBP1, BRPF3, NOD1, E2F5, MAPK4, MADD,
SON, CLK2, UBA1, RP11-206L10.2, C20orf96, SEMA4G, FUS, CHERP, ZNF608, AKAP8L, DPP3P2, SLC35E2B, MARK2, YJEFN3, CLCNKA, WASF1, CREBBP, EPOR, CHD7, MTCL2, C1orf226, TENT4A, MERTK, NHSL3, LUC7L,
NYAP1, HNRNPH3, ZNF827, CSNK2A2, MGAT3, AP1G2, PYGO2, ZNRF3, NSUN7, AOC2, HOOK1, SF3A1, OGA, MEIS2, SLC25A29, TNPO2, EDC3, KCNC3, FIGN, CSNK1D, COL27A1, HNRNPA1, PGGHG, MSL1
